Organism: Mus musculus
Source: miEAA, GO Annotations indirect mature

microRNAs (33):
mmu-miR-1187, mmu-miR-1195, mmu-miR-136-5p, mmu-miR-149-5p, mmu-miR-15a-5p, mmu-miR-24-3p, mmu-miR-26a-5p, mmu-miR-297a-5p, mmu-miR-301b-3p, mmu-miR-3089-5p, mmu-miR-30e-5p, mmu-miR-340-5p, mmu-miR-34b-5p, mmu-miR-425-5p, mmu-miR-466a-5p, mmu-miR-466d-5p, mmu-miR-466e-5p, mmu-miR-466i-5p, mmu-miR-466k, mmu-miR-466l-5p, mmu-miR-466m-3p, mmu-miR-466n-3p, mmu-miR-466o-3p, mmu-miR-466p-5p, mmu-miR-466q,
mmu-miR-500-3p, mmu-miR-501-3p, mmu-miR-5101, mmu-miR-665-3p, mmu-miR-690, mmu-miR-758-3p, mmu-miR-804, mmu-miR-9-5p

microRNA set: zinc ion transmembrane transport (GO:0071577)
